microRNA set: integrin biosynthetic process
Species: Mus musculus
Database: miEAA, miRPathDB GO Biological process mature

microRNAs (2):
- mmu-miR-664-3p
- mmu-miR-503-5p
